# inositol-1,4,5,6-tetrakisphosphate 6-phosphatase activity

Organism: Canis lupus familiaris
Source: Gene Ontology annotations
Aspect: molecular function
Evidence codes: IBA biological aspect of ancestor

Catalysis of the reaction: 1D-myo-inositol 1,4,5,6-tetrakisphosphate + H2O = 1D-myo-inositol 1,4,5-trisphosphate + phosphate.

Genes annotated directly (1):
- MINPP1 (multiple inositol-polyphosphate phosphatase 1): enables, IBA

Identifier: GO:0030352
Parent terms: is a inositol tetrakisphosphate phosphatase activity
